PMC7300082-41598 2020 66556 MOESM11 ESM.xlsx-Supplementary Table 10-RELB RELB
Homo sapiens, Enrichr library Rummagene transcription factors

Study: PMC7300082
Set type: gene sets mined from supplementary tables of open-access papers
Resource: https://rummagene.com/

Genes (56):
- POLD4 (DNA polymerase delta 4, accessory subunit)
- SH3GL2 (SH3 domain containing GRB2 like 2, endophilin A1)
- LGMN (legumain)
- PGK2 (phosphoglycerate kinase 2)
- ANK1 (ankyrin 1)
- CD44 (CD44 molecule (IN blood group))
- ATP5MC1 (ATP synthase membrane subunit c locus 1)
- PLPP3 (phospholipid phosphatase 3)
- VTN (vitronectin)
- ALDH9A1 (aldehyde dehydrogenase 9 family member A1)
- NPM1 (nucleophosmin 1)
- GPX3 (glutathione peroxidase 3)
- SERPINH1 (serpin family H member 1)
- PWP1 (PWP1 homolog, endonuclein)
- TNFAIP3 (TNF alpha induced protein 3)
- EDN1 (endothelin 1)
- GADD45B (growth arrest and DNA damage inducible beta)
- CDKN2A (cyclin dependent kinase inhibitor 2A)
- PEX6 (peroxisomal biogenesis factor 6)
- XIAP (X-linked inhibitor of apoptosis)
- GAPDH (glyceraldehyde-3-phosphate dehydrogenase)
- IRF9 (interferon regulatory factor 9)
- PEX16 (peroxisomal biogenesis factor 16)
- F10 (coagulation factor X)
- RTN4RL1 (reticulon 4 receptor like 1)
- PLSCR1 (phospholipid scramblase 1)
- NAMPT (nicotinamide phosphoribosyltransferase)
- ECH1 (enoyl-CoA hydratase 1)
- PTPN11 (protein tyrosine phosphatase non-receptor type 11)
- B3GAT3 (beta-1,3-glucuronyltransferase 3)
- KIF4A (kinesin family member 4A)
- CDKN2B (cyclin dependent kinase inhibitor 2B)
- GABRA4 (gamma-aminobutyric acid type A receptor subunit alpha4)
- FSHB (follicle stimulating hormone subunit beta)
- VDR (vitamin D receptor)
- CRYAA (crystallin alpha A)
- RAD51AP1 (RAD51 associated protein 1)
- VNN1 (vanin 1)
- RAB31 (RAB31, member RAS oncogene family)
- IRF8 (interferon regulatory factor 8)
- STK39 (serine/threonine kinase 39)
- CDH2 (cadherin 2)
- DTX2 (deltex E3 ubiquitin ligase 2)
- SVIL (supervillin)
- AQP5 (aquaporin 5)
- ACHE (acetylcholinesterase (Yt blood group))
- ME1 (malic enzyme 1)
- BIRC8 (baculoviral IAP repeat containing 8)
- FGF6 (fibroblast growth factor 6)
- CNOT4 (CCR4-NOT transcription complex subunit 4)
- CDC27 (cell division cycle 27)
- PPARD (peroxisome proliferator activated receptor delta)
- KIF4B (kinesin family member 4B)
- AGR2 (anterior gradient 2, protein disulphide isomerase family member)
- IER3 (immediate early response 3)
- NEXN (nexilin F-actin binding protein)
